GO term: temperature-gated cation channel activity
Species: Gallus gallus
Database: Gene Ontology annotations
Description: Enables the transmembrane transfer of a cation by a channel that opens in response to a temperature stimulus (e.g. exposure to a temperature range different than the optimal temperature for that organism).
Identifier: GO:0097604
Synonyms: temperature gated cation channel activity; temperature-activated cation channel activity; temperature-dependent cation channel activity
Parent terms: is a monoatomic cation channel activity; is a temperature-gated ion channel activity
Aspect: molecular function
Evidence codes: IEA electronic annotation

Genes annotated directly (1):
- TRPA1 (transient receptor potential cation channel subfamily A member 1): enables, IEA
